Organism: Homo sapiens
Source: Gene Ontology annotations
Aspect: biological process
Evidence codes: IDA direct assay

Genes annotated directly (1):
- PNP (purine nucleoside phosphorylase): involved in, IDA PMID:19001417

Shown not to apply (1):
- MTAP (methylthioadenosine phosphorylase): involved in, IDA PMID:19001417

GO term: nicotinamide riboside catabolic process
The chemical reactions and pathways resulting in the breakdown of nicotinamide riboside, the product of the formation of a glycosidic bond between ribose and nicotinamide.
Identifier: GO:0006738
Synonyms: N-ribosylnicotinamide catabolic process; nicotinamide riboside breakdown; nicotinamide riboside catabolism; nicotinamide riboside degradation
Parent terms: is a nicotinamide riboside metabolic process; is a pyridine nucleoside catabolic process
